Organism: Homo sapiens
Source: Enrichr library ARCHS4 TFs Coexp
Set type: genes whose expression correlates most with the named gene across public RNA-seq samples
Resource: http://amp.pharm.mssm.edu/archs4

Genes (299):
ASXL2, SMLR1, MORC3, SERPINA1, PTPRJ, TUT7, MST1, E2F3P1, DUSP9, RNF11, AC011816.1, TGFBR2, SERPINA6, IL6R, IL7R, FMO5, PARP14, RBM33, RGS18, FBXO7, FGL1, MCL1, SLC39A14, WNK1, SORL1,
LRRK2, TET2, CHST15, DICER1, FOXO3, DCAF12, CTB-133G6.1, CPPED1, AHSG, RABGAP1L, SLC2A2, SLC25A37, SSH2, RBL2, TMEM140, FAXDC2, NIBAN1, SP3, RPS6KA3, MARCHF8, RIPOR2, PTPRC, PROC, RNF149, GPR174,
TMEM154, TGOLN2, SERPINF2, TRANK1, TLR6, CYLD, MNDA, XK, RELN, NOTUM, TLN1, DDX17, BLTP1, ACADSB, GSPT1, EPB41, MBNL1, ABCG8, IGF2R, APOH, CEMIP2, MAPK14, NR1H4, CR1, SPATA20P1,
ABCC2, RBM38, RIOK3, MAN1A1, DOCK11, STK4, TLR8, RP11-814E24.3, TF, TRIP12, GPC3, MAP3K2, CFLAR, FOXO4, WIPF1, ITSN2, HEMGN, TLR1, HERC1, PCNX1, TRIM58, BIRC6, SYNE2, DHRS2, EML4,
SHOC1, RNF169, DPYD, UTRN, LNPEP, APOM, SETX, IQGAP2, SIAH2, PCGF5, TRAPPC10, UGGT1, AC017035.2, DAPP1, ZDHHC4P1, APOL6, TRAK2, ERBIN, UGT2B10, MKRN1, ANO6, CP, C2, HNMT, ASCC2,
F2, PPP3R1, RNF10, FGA, ANKRD44, ADIPOR1, TAB3, MAT1A, MAP3K1, XAF1, C2orf72, SP100, SERPIND1, APOB, ITIH2, DDX60L, RP11-686D22.10, LPGAT1, ASGR2, USP34, CPN1, NKD1, RASSF2, JAK1, CFI,
MXD1, ITGA4, MPP1, AMBP, LYN, ALAS2, DOCK8, KAT6A, STARD5, RP11-272L13.4, AC096921.2, TMEM123, NR5A1, RESF1, BCL2L1, MATN3, ITIH3, NCOA2, CD302, TBCEL, ARHGAP26, ERVV-2, AHNAK, GOLGA5P1, YOD1,
ALB, R3HDM4, GLUD1, XRN1, SLC12A6, IKZF1, RBBP8P1, ISM2, BPGM, CYP4F3, MTND5P24, MXI1, ANGPTL3, AP000769.1, ITPR2, CTD-2207O23.3, GK, GIMAP8, SLC17A2, JAK2, TMEM14EP, KHNYN, DIAPH1, HNF4A, MST1P2,
FYB1, EIF2AK1, NLRC4, FECH, MCTP2, SMCHD1, CPB2, UBR2, FLI1, F13B, IGF2, SAMD9, MIMS2, ETS1, ADH6, C4B_2, ATP5MC2P3, A2M, A1CF, WDR26, KLF3, SERPINA5, MYCBP2, LPIN2, ADGRE3,
KDM7A, BTN3A3, SERPINA7, RP11-404G16.2, USP24, LYST, TEP1, AC013264.1, AKAP13, NIPBL, F5, RNF213, OR2W3, TLR4, ARHGAP25, GYPC, DYRK1A, TUBB1, PAH, KAT2B, DOCK5, TCP11L2, NCF2, FGL2, PCSK6,
SAMD9L, IQGAP1, F11, BPIFB2, JAML, ATM, USP15, DOCK2, NCOA4, MTPN, STRADB, CTSS, ASGR1, PIK3AP1, VPS13C, BACH1, COL27A1, PICALM, BNIP3L, PIP4K2A, PLXNC1, MARF1, ATP11B, PARP8, SPOPL,
SERPINA11, HYAL1, SMG1, SEMA4G, USP12, SNTB1, ACSL4, AGT, SNCA, C3, COBLL1, HECTD1, PEG3, SLC38A3, GVINP1, ZCCHC2, INSYN2B, HLF, SLFN5, IGFBP1, SPG11, BTN3A1, PPM1A, C5

Set: MBNL3 human tf ARCHS4 coexpression
